abolished protein localization to centromere during meiotic prophase II
Schizosaccharomyces pombe, PomBase single-locus phenotype annotations

A cell phenotype in which the localization of a protein to the centromere of a chromosome is abolished during prophase of the second meiotic nuclear division.

Identifier: FYPO:0006530
Synonyms: abolished protein localisation to centromere during meiotic prophase II; abolished protein localisation to centromere during prophase II; abolished protein localization to chromosome, centric region during meiotic prophase II; abolished protein localization to chromosome, centromeric region during meiotic prophase II; protein localization to centromere abolished during meiotic prophase II
Parent terms: is a abolished protein localization during meiotic cell cycle; is a abnormal protein localization to centromere during meiotic cell cycle

Genes whose perturbation gives this phenotype (3):
- hhp1 (serine/threonine protein kinase (CK1 family) Hhp1): hhp1-CD (fusion_or_chimera, Not assayed or wild type, microscopy) PMID:20383139
- sgo1 (shugoshin Sgo1): sgo1delta (deletion, microscopy) PMID:20383139
- hhp2 (serine/threonine protein kinase (CK1 family) Hhp2): hhp2-CD (fusion_or_chimera, Not assayed or wild type, microscopy) PMID:20383139
